bile acid and bile salt transport
Homo sapiens, Gene Ontology annotations

The directed movement of bile acid and bile salts into, out of or within a cell, or between cells, by means of some agent such as a transporter or pore.

Identifier: GO:0015721
Parent terms: is a lipid transport; is a monocarboxylic acid transport; is a organic hydroxy compound transport
Child terms with annotated genes: canalicular bile acid transport (2)
Aspect: biological process
Evidence codes: IBA biological aspect of ancestor; IDA direct assay; IEA electronic annotation; IMP mutant phenotype; ISS sequence or structural similarity; NAS non-traceable author statement; TAS traceable author statement

Genes annotated directly (13):
- ABCB11 (ATP binding cassette subfamily B member 11): involved in, IMP PMID:15791618; IMP PMID:15901796; IDA PMID:18985798; IMP PMID:19228692; 5 more
- ABCC11 (ATP binding cassette subfamily C member 11): involved in, IDA PMID:15537867; IBA
- ABCC2 (ATP binding cassette subfamily C member 2): involved in, IMP PMID:16332456
- ABCC3 (ATP binding cassette subfamily C member 3): involved in, TAS; ISS
- ABCC4 (ATP binding cassette subfamily C member 4 (PEL blood group)): involved in, IMP PMID:16282361
- ABCD3 (ATP binding cassette subfamily D member 3): involved in, ISS; IEA
- AKR1C1 (aldo-keto reductase family 1 member C1): involved in, TAS PMID:8486699
- AKR1C4 (aldo-keto reductase family 1 member C4): involved in, TAS PMID:8172617
- ATP8B1 (ATPase phospholipid transporting 8B1): involved in, NAS PMID:12880872; IEA
- CEACAM1 (CEA cell adhesion molecule 1): involved in, ISS
- SLC10A1 (solute carrier family 10 member 1): involved in, TAS; IBA; IEA
- SLC51A (solute carrier family 51 member A): involved in, ISS; IBA; IEA
- SLC51B (SLC51 subunit beta): involved in, IEA; ISS; IBA

Genes annotated directly: involved in, IBA (6):
SLCO1C1 SLCO1B3-SLCO1B7 SLC10A4 SLC10A5 SLC10A3 SLCO1B7

Genes annotated directly: involved in, TAS (5):
- RXRA (retinoid X receptor alpha)
- STARD5 (StAR related lipid transfer domain containing 5)
- NR1H4 (nuclear receptor subfamily 1 group H member 4)
- SLC27A5 (solute carrier family 27 member 5)
- SLC5A7 (solute carrier family 5 member 7)

Genes annotated directly: involved in, TAS; IBA (5):
SLCO1B1, SLC10A2, SLC10A6, SLCO1B3, SLCO1A2

Genes annotated directly: involved in, TAS; IEA (7):
NCOA1, SLC44A3, SLC44A4, SLC44A5, SLC44A1, NCOA2, SLC44A2

Further genes annotated to more specific terms (1):
MIP
